Cgnl1
Mus musculus, miEAA, NPInter mature

microRNAs (5):
mmu-miR-204-5p mmu-miR-378a-3p mmu-miR-211-5p mmu-miR-150-3p mmu-miR-188-3p
